Organism: Homo sapiens
Source: miEAA, miRPathDB GO Molecular function mature

microRNAs (7):
hsa-miR-7151-5p hsa-miR-1257 hsa-miR-580-3p hsa-miR-193b-3p hsa-miR-4790-3p hsa-miR-653-5p hsa-miR-885-5p

microRNA set: leucine binding
